Kinase: MAST4 (microtubule associated serine/threonine kinase family member 4)
Species: Homo sapiens
Database: KEA3, GTEx.coexp library
Content: genes co-expressed with the kinase across GTEx samples

Co-expressed genes (300):
MAB21L4, S100A10, CIMAP2, BICD2, NPEPPS, LINC02595, BNIPL, SFN, GRHL2, STK24, NECTIN1, SEMA3F, GJB5, CALML3, TTC9, GIPC1, EPB41L4A, PLD2, LPAR6, NIBAN2, TMEM184A, CSNK1A1, LINC01269, ALDH3B2, GJB6,
FBXW10B, SPRR3, SH3GL1, NMU, MGST2, FABP12, OTOP3, TRIM16, SCEL-AS1, FGFBP1, KRT5, DAAM1, TP53AIP1, GBP6, TMPRSS11B, PLD1, SPRR1B, PLA2G3, IL18, SCEL, NIPAL1, TPRG1, PGLYRP4, CAPNS2, EPGN,
IGSF3, FAM110C, SERPINB3, SPINT1, GOLGA2P7, KLF5, SULT2B1, RHOD, RCOR1, CELSR1, ZSWIM4, SPINK5, N4BP3, BARX2, RAET1E, MALL, CWH43, CARD14, CNFN, DSG3, NAA20, RNF222, RAPGEFL1, IRF6, EPIST,
PPP1R13L, CRYBG2, SPRR2A, PADI1, CASTOR1, RIPK4, KRT16P3, TGM1, NFE2L2, ZNF185, ITPKC, CYSRT1, RAB25, CRYBG1, KRT13, FUT6, RAB11A, MUC21, TMPRSS11F, SACK1C, LINC02487, PPP4R1, VPS4B, CAPN1, SPINK7,
IL1RN, MAL, LYPD3, ESRP2, PRRG4, FAABTP, ALS2CL, SLK, CAST, CRABP2, NECTIN4, EHF, CRNN, CDKN2B, EPS8L1, SDC1, CYP4F29P, TGM3, EVPL, SERPINB5, GRB7, CERS3, KRT15, ESRP1, PTK6,
SOWAHC, LINC00330, USH1G, EPHA2, SOX15, LY6D, SERPINB13, KLK12, GALNT1, TMPRSS11E, CDCP1, MARCHF5, TMPRSS11A, CRCT1, ARK2N, EVPLL, PLEKHN1, FABP5, S100A16, TTC22, ZDHHC5, TACSTD2, CLCA2, ACOX3, PPP2R2A,
MAL2, HES2, GRHL1, MIR205HG, ZNF750, SPRR1A, VSIG10L, IVL, IL20RB, KRT6A, RNF225, PROM2, CBR3, MDFI, FCHO2, CLINT1, LAD1, TMEM79, JUP, IQANK1, P2RY1, KLK13, RAET1L, SLURP1, EPHA1,
EPHX3, AQP3, PAX9, UGT1A7, TTLL12, IL36R, MPZL2, C6orf132, PLEKHA7, CD164L2, FTLP10, HOXB1, TMEM40, TP63, ZNF562, GPR78, GID8, SOX7, TBX6, ZDHHC13, C19orf33, HNRNPA1P33, GLTP, ESPL1, GSTP1,
LINC02560, ZBTB5, RHOV, TPRXL, DHRS1, CCDC120, RARG, PRSS27, CLTB, RREB1, EMP1, DYNAP, KRT4, S100A14, GNA15, ADH7, DSC2, GRHL3, ZNF431, C1orf116, SACK1H, KLK8, ECM1, IPPK, CAPN14,
ANXA1, LINC02178, SACK1G, RELCH, SLC10A6, RHBDL2, CSTA, EDAR, TMOD3, SERPINB2, MAB21L3, ERO1A, THSD4, LYPD2, DSG1-AS1, GPR157, C15orf62, DAPL1, TMPRSS11BNL, SACK1A, KLK11, TMPRSS11D, ENDOU, FAM135A, RAB38,
PGM2, FRRS1, CPNE3, PRSS22, FZD10, RNF223, MAP3K6, RAET1G, PKP3, SPRR2D, SACK1B, CLIC3, A2ML1, GJB2, KLF8, NLRX1, LINC01873, GSDMC, DENND2C, GPR87, STRN, LINC00958, TMPRSS11GP, PITX1, RABGGTA,
RASSF10, PIGN, PHACTR4, ARF6, IRX4, TRIP10, RHCG, SDR16C5, PPL, PGLYRP3, TRIM29, KLK10, DUSP7, ZBTB7C, TXNDC17, RAB10, SMAGP, KRT78, DUOXA1, NCCRP1, SLC25A43, S100A2, AFDN, CD9, ABTB3
